microRNA set: NR1D1
Species: Homo sapiens
Database: miEAA, NPInter mature

microRNAs (5):
hsa-miR-3167 hsa-miR-1290 hsa-miR-876-3p hsa-miR-4267 hsa-miR-873-5p
